Organism: Homo sapiens
Source: ChEA3 tissue library, innate immunity
Content: genes co-expressed with the factor in samples of this tissue

Co-expressed genes (300):
GGTA1P GAS6 SLC66A2 SORBS3 TNFRSF14 GRIN3B ANKRD9 PRSS36 KCNQ1 HDAC11 PBXIP1 RP11-5A19.5 GHDC STK32C HDAC10 PCSK4 PWWP2B NEIL1 CST3 NAGPA MYL5 C11orf68 LILRB5 CASTOR1 HEXD
MIR1199 PRR5-ARHGAP8 ABCB4 CTSF NTAN1 TRIM11 TLE5 IRF5 HPS1 CCDC61 AC002398.9 AMDHD2 KRT36 TSPAN4 KIFC2 RILP IRF3 NOXA1 VEGFB ZNF282 SPDYE17 HLA-DMA MAP3K6 SNX8 FCGRT
FOLR2 ARHGAP22 MAD1L1 PTK6 PGAP3 SCRN2 GLMP ABHD17A NME3 NUDT14 CHST13 BTBD6 BRICD5 HSD17B14 ABHD12 ARHGAP10 CDX2 ZBED8L INF2 PYM1 EML3 LZTS2 LMNTD2 MEGF6 OTOA
RNPEPL1 TNFSF12 KCTD17 MRPS18AP1 TBC1D22A AL513523.1 AL513523.2 TRIM80P RAB32 BLVRB KIAA2013 DPEP2 ZNF300P1 ENTPD6 RENBP TRAPPC6A CIROZ UNGP3 LDHD RP11-162I7.2 RP11-115M14.1 ACNATP NPEPL1 RP11-712B9.5 RP11-320P11.1
BRI3P1 HPS6 ATP6V0CP3 OR5C1 TMEM273 CTD-2290P7.1 AP2A2 RP11-78F17.3 ZNF415P1 BUD13P1 SLC38A8 RFNG RP11-662B19.1 CH17-39B16.5 IGHV1-18 AC114812.9 MPP1 RP11-68I18.2 RP11-252A24.8 MED28P7 C8orf82 CLEC3B EPHX1 TAS2R50 RP11-242D8.2
RP11-362I1.2 DPP7 M1AP ADAMTSL4 MMP25 AL022578.1 HMGN2P19 NELFB MYO18A SAT2 PHYH RP11-294C11.5 RP11-727A23.8 TMEM37 DDAH2 TAFAZZIN DEFB108B AP5Z1 RP11-335F8.2 RP11-388G3.1 MRPL41 CAPN10 CCDC33 GRN RP11-754I20.3
RP11-113A11.1 SPATA2L IGFLR1 FBXL8 UBA52P6 EDA RALY RP11-1H15.1 CD59 SNAPC2 CTD-2158P22.1 TSKS ANAPC2 SLC67A1 TGFBR3L LRFN4 RP11-136C24.3 RNASE1 RHPN1 AC096921.2 RNASET2 EGLN2 TSC22D4 LGMN SLC2A8
GASK1A IDUA SH3GLB2 IGLV2-14 RP11-732A19.1 CBX7 CORO7 SPINT2 LMF2 MTCP1 ZFYVE19 CHID1 CEBPA LMO7DN C8orf58 MAPK3 DUSP22 ABCC5 AC004980.10 PECR EIF4BP5 AD000671.6 RPS3P7 FO538757.1 HS1BP3
GFRA2 AP000347.4 FHOD1 ADH7 HEXA ZNF98 CMTM8 ZSWIM9 EVA1B LYPD3 FHIP2B RP13-488H8.1 FKBP8 PATL2 LGALS9DP CRYL1 METTL27 GNB2 HMGN2P20 DGAT1 RGS10 RPL21P129 NADSYN1 SELENOO RP11-429P3.2
RASL10A ECI1 AC017035.2 CISH CTD-2102P23.1 TRIP6 CBR3 PCP2 RIPK3 TRAPPC1 RNASE6 RAB7B NRL CPTP CICP7 ABTB1 LSR UBOX5 FXYD7 LCMT1 GNPTG GTF2IP14 TMEM219 BATF3 GOLGA8G
WASH3P SELENOP RPL36AP26 FNDC10 MSMP TEDC1 PPFIBP2 FRMD8 APMAP AAMDC PNPLA7 TMEM259 SLC13A4 NPC2 EGFL7 TOMM20P4 PIP RP11-7G12.1 ZBTB46 GOLGA8F HNRNPA3P7 RGL2 SLC45A4 LYSMD4 HOMER3
ACCS AP1B1 CERS4 BAX SNX33 TMEM51 RAB33A LTC4S CCM2 QPRT C3orf18 TMUB1 RPSAP21 CSNK1G2P1 OR10V3P GAA ZNF524 LY96 C1QC CTC-559E9.6 SLC18B1 SIRT2 STAB1 ZNF579 PGP

Transcription factor: HSF4 (heat shock transcription factor 4)
